neurodegeneration with brain iron accumulation 2A
Danio rerio, Alliance of Genome Resources disease annotations

A neurodegeneration with brain iron accumulation that has material basis in autosomal recessive inheritance of mutation in the PLA2G6 gene on chromosome 22q13.1 and is characterized by onset in the first 2 years of life.

Identifier: DOID:0110735
Synonyms: INAD; INAD1; infantile neuroaxonal dystrophy; Infantile neuroaxonal dystrophy 1; NBIA2A; neurodegeneration, PLA2G6-associated
Parent terms: is a autosomal recessive disease; is a neurodegeneration with brain iron accumulation
Evidence codes: IEA electronic annotation

Associated genes (1):
- pla2g6 (phospholipase A2, group VI (cytosolic, calcium-independent)): implicated via orthology, IEA based on PLA2G6 (Hsa), Pla2g6 (Mmu), iPLA2-VIA (Dme)
